microRNA: hsa-miR-548o-5p
Species: Homo sapiens
Database: DIANA-TarBase v9

Targets supported by HITS-CLIP (20):
AHDC1 CNR1 CTSO DNAH6 ENSG00000285827 EPHA7 GNAI1 GRM5 IGF2R KMT2A LTA4H LTN1 MMP16 OPA1 PDHA1 PTBP3 SYT16 TNPO1 USP34 USP45

Targets supported by PAR-CLIP (116):
- ADAR (adenosine deaminase RNA specific)
- AKAP17A (A-kinase anchoring protein 17A)
- ANKRD40 (ankyrin repeat domain 40)
- ANKRD52 (ankyrin repeat domain 52)
- APPL1 (adaptor protein, phosphotyrosine interacting with PH domain and leucine zipper 1)
- ASB7 (ankyrin repeat and SOCS box containing 7)
- ATP6V0D1 (ATPase H+ transporting V0 subunit d1)
- BCLAF3 (BCLAF1 and THRAP3 family member 3)
- BRD2 (bromodomain containing 2)
- BRWD1 (bromodomain and WD repeat domain containing 1)
- BTG2 (BTG anti-proliferation factor 2)
- C5orf24 (chromosome 5 open reading frame 24)
- CAPN7 (calpain 7)
- CAPZA1 (capping actin protein of muscle Z-line subunit alpha 1)
- CARM1 (coactivator associated arginine methyltransferase 1)
- CBFB (core-binding factor subunit beta)
- CBX3 (chromobox 3)
- CDC73 (cell division cycle 73)
- CERS6 (ceramide synthase 6)
- CPSF6 (cleavage and polyadenylation specific factor 6)
- CSNK1D (casein kinase 1 delta)
- DCP1A (decapping mRNA 1A)
- DDX47 (DEAD-box helicase 47)
- DENND4C (DENN domain containing 4C)
- DIPK1A (divergent protein kinase domain 1A)
- DIS3 (DIS3 exosome endoribonuclease and 3'-5' exoribonuclease)
- DNMBP (dynamin binding protein)
- DPP8 (dipeptidyl peptidase 8)
- DUSP14 (dual specificity phosphatase 14)
- DVL1 (dishevelled segment polarity protein 1)
- DYRK1A (dual specificity tyrosine phosphorylation regulated kinase 1A)
- E2F5 (E2F transcription factor 5)
- EAF1 (ELL associated factor 1)
- EED (embryonic ectoderm development)
- ENPP4 (ectonucleotide pyrophosphatase/phosphodiesterase 4)
- ETFA (electron transfer flavoprotein subunit alpha)
- FAM107B (family with sequence similarity 107 member B)
- FGF2 (fibroblast growth factor 2)
- FRRS1 (ferric chelate reductase 1)
- GLCCI1 (glucocorticoid induced 1)
- GOLM2 (golgi membrane protein 2)
- GPBP1L1 (GC-rich promoter binding protein 1 like 1)
- H4C8 (H4 clustered histone 8)
- HECTD1 (HECT domain E3 ubiquitin protein ligase 1)
- HNRNPH3 (heterogeneous nuclear ribonucleoprotein H3)
- HNRNPK (heterogeneous nuclear ribonucleoprotein K)
- IFRD2 (interferon related developmental regulator 2)
- KBTBD2 (kelch repeat and BTB domain containing 2)
- KLHL28 (kelch like family member 28)
- KMT2E (lysine methyltransferase 2E (inactive))
- LRP6 (LDL receptor related protein 6)
- MAF1 (MAF1 negative regulator of RNA polymerase III)
- MAP3K3 (mitogen-activated protein kinase kinase kinase 3)
- MCUR1 (mitochondrial calcium uniporter regulator 1)
- MDM2 (MDM2 proto-oncogene)
- MED13L (mediator complex subunit 13L)
- NDFIP2 (Nedd4 family interacting protein 2)
- NF1 (neurofibromin 1)
- NFKB1 (nuclear factor kappa B subunit 1)
- NOTCH2 (notch receptor 2)
- NSD1 (nuclear receptor binding SET domain protein 1)
- NUDT21 (nudix hydrolase 21)
- PAK2 (p21 (RAC1) activated kinase 2)
- PCGF2 (polycomb group ring finger 2)
- POU2F1 (POU class 2 homeobox 1)
- PPFIA1 (PPFI scaffold protein A1)
- PPM1B (protein phosphatase, Mg2+/Mn2+ dependent 1B)
- PSMB5 (proteasome 20S subunit beta 5)
- PTPN1 (protein tyrosine phosphatase non-receptor type 1)
- RAB3GAP2 (RAB3 GTPase activating non-catalytic protein subunit 2)
- RABGAP1L (RAB GTPase activating protein 1 like)
- RAC1 (Rac family small GTPase 1)
- RAD21 (RAD21 cohesin complex component)
- REST (RE1 silencing transcription factor)
- REV3L (REV3 like, DNA directed polymerase zeta catalytic subunit)
- RIC1 (RIC1 partner of RAB6A GEF complex)
- RORA (RAR related orphan receptor A)
- RPA1 (replication protein A1)
- RPL15 (ribosomal protein L15)
- RPS6KA3 (ribosomal protein S6 kinase A3)
- RRN3 (RNA polymerase I transcription factor RRN3)
- RUNX1 (RUNX family transcription factor 1)
- SDE2 (spliceosome associated SDE2)
- SEPTIN2 (septin 2)
- SGTB (small glutamine rich tetratricopeptide repeat co-chaperone beta)
- SLC35E3 (solute carrier family 35 member E3)
- SMAD3 (SMAD family member 3)
- SMAD4 (SMAD family member 4)
- SMIM10 (small integral membrane protein 10)
- SOS1 (SOS Ras/Rac guanine nucleotide exchange factor 1)
- SOX7 (SRY-box transcription factor 7)
- SP4 (Sp4 transcription factor)
- SPPL3 (signal peptide peptidase like 3)
- SYNCRIP (synaptotagmin binding cytoplasmic RNA interacting protein)
- TAPBP (TAP binding protein)
- TM7SF3 (transmembrane 7 superfamily member 3)
- TM9SF3 (transmembrane 9 superfamily member 3)
- TMEM245 (transmembrane protein 245)
- TMEM59 (transmembrane protein 59)
- TMPO (thymopoietin)
- TNKS (tankyrase)
- TNRC6B (trinucleotide repeat containing adaptor 6B)
- TNRC6C (trinucleotide repeat containing adaptor 6C)
- TP53INP1 (tumor protein p53 inducible nuclear protein 1)
- TRIB1 (tribbles pseudokinase 1)
- TSN (translin)
- UBE4A (ubiquitination factor E4A)
- USP9Y (ubiquitin specific peptidase 9 Y-linked)
- VEZF1 (vascular endothelial zinc finger 1)
- VEZT (vezatin, adherens junctions transmembrane protein)
- VPS54 (VPS54 subunit of GARP complex)
- WWTR1 (WW domain containing transcription regulator 1)
- XPNPEP3 (X-prolyl aminopeptidase 3)
- ZBTB11 (zinc finger and BTB domain containing 11)
- ZNF850 (zinc finger protein 850)
- ZWINT (ZW10 interacting kinetochore protein)
